oxidative stress resistance: decreased (linoleic acid hydroperoxide)
Saccharomyces cerevisiae S288C, Saccharomyces Genome Database phenotype annotations

Parent terms: is a oxidative stress resistance: decreased

Genes whose perturbation gives this phenotype (67):
- AIM22 (putative lipoate--protein ligase): null, systematic mutation set PMID:11816028
- ARP5 (actin-related protein ARP5): null, systematic mutation set PMID:11816028
- ATG12 (Atg12p): null, systematic mutation set PMID:11816028
- ATG4 (cysteine protease ATG4): null, systematic mutation set PMID:11816028
- AVT4 (Avt4p): null, systematic mutation set PMID:11816028
- BRE1 (E3 ubiquitin-protein ligase BRE1): null, systematic mutation set PMID:11816028
- BUD20 (Bud20p): null, systematic mutation set PMID:11816028
- CNM67 (Cnm67p): null, systematic mutation set PMID:11816028
- CRD1 (cardiolipin synthase): null, systematic mutation set PMID:11816028
- CTK2 (Ctk2p): null, systematic mutation set PMID:11816028
- DUF1 (Duf1p): null, systematic mutation set PMID:11816028
- DUG2 (glutamine amidotransferase subunit DUG2): null, systematic mutation set PMID:11816028
- ECM25 (Ecm25p): null, systematic mutation set PMID:11816028
- ECM33 (Ecm33p): null, systematic mutation set PMID:11816028
- EMP46 (Emp46p): null, systematic mutation set PMID:11816028
- EOS1 (Eos1p): null, systematic mutation set PMID:11816028
- FRE7 (putative ferric-chelate reductase): null, systematic mutation set PMID:11816028
- GRE2 (methylglyoxal reductase (NADPH-dependent) GRE2): null, systematic mutation set PMID:11816028
- IES2 (Ies2p): null, systematic mutation set PMID:11816028
- IRC19 (Irc19p): null, systematic mutation set PMID:11816028
- ITC1 (Itc1p): null, systematic mutation set PMID:11816028
- IWR1 (Iwr1p): null, systematic mutation set PMID:11816028
- IZH3 (Izh3p): null, systematic mutation set PMID:11816028
- LAS21 (mannose-ethanolamine phosphotransferase LAS21): null, systematic mutation set PMID:11816028
- LDB19 (Ldb19p): null, systematic mutation set PMID:11816028
- LIA1 (deoxyhypusine monooxygenase): null, systematic mutation set PMID:11816028
- MDS3 (Mds3p): null, systematic mutation set PMID:11816028
- MED2 (Med2p): null, systematic mutation set PMID:11816028
- MHO1 (Mho1p): null, systematic mutation set PMID:11816028
- MPS3 (Mps3p): null, systematic mutation set PMID:11816028
- MRH4 (ATP-dependent RNA helicase): null, systematic mutation set PMID:11816028
- MSO1 (Mso1p): null, systematic mutation set PMID:11816028
- NAS6 (Nas6p): null, systematic mutation set PMID:11816028
- NCL1 (tRNA (cytosine-C5-)-methyltransferase): null, systematic mutation set PMID:11816028
- NCS2 (Ncs2p): null, systematic mutation set PMID:11816028
- NFG1 (Nfg1p): null, systematic mutation set PMID:11816028
- OCA1 (putative tyrosine protein phosphatase OCA1): null, systematic mutation set PMID:11816028
- OPY1 (Opy1p): null, systematic mutation set PMID:11816028
- PEX17 (Pex17p): null, systematic mutation set PMID:11816028
- RAD59 (Rad59p): null, systematic mutation set PMID:11816028
- RAD61 (Rad61p): null, systematic mutation set PMID:11816028
- RCF2 (Rcf2p): null, systematic mutation set PMID:11816028
- RCY1 (Rcy1p): null, systematic mutation set PMID:11816028
- RIM20 (Rim20p): null, systematic mutation set PMID:11816028
- ROD1 (Rod1p): null, systematic mutation set PMID:11816028
- RPA34 (DNA-directed RNA polymerase I subunit RPA34): null, systematic mutation set PMID:11816028
- RTC1 (Rtc1p): null, systematic mutation set PMID:11816028
- SWI6 (transcriptional regulator SWI6): null, classical genetics PMID:21147769
- SWS2 (mitochondrial 37S ribosomal protein uS13m SWS2): null, systematic mutation set PMID:11816028
- TRM11 (tRNA (guanine-N2-)-methyltransferase): null, systematic mutation set PMID:11816028
- VPS53 (Vps53p): null, systematic mutation set PMID:11816028
- VPS55 (Vps55p): null, systematic mutation set PMID:11816028
- XYL2 (D-xylulose reductase XYL2): null, systematic mutation set PMID:11816028
- YAF9 (YEATS domain-containing protein YAF9): null, systematic mutation set PMID:11816028
- YBP1 (Ybp1p): null, systematic mutation set PMID:11816028
- YDL109C (putative lipase): null, systematic mutation set PMID:11816028
- YFH1 (ferroxidase): null, systematic mutation set PMID:11816028
- YGR210C (uncharacterized protein): null, systematic mutation set PMID:11816028
- YGR226C: null, systematic mutation set PMID:11816028
- YJL206C (uncharacterized protein): null, systematic mutation set PMID:11816028
- YJR056C (uncharacterized protein): null, systematic mutation set PMID:11816028
- YLR108C (uncharacterized protein): null, systematic mutation set PMID:11816028
- YNR021W (uncharacterized protein): null, systematic mutation set PMID:11816028
- YNR068C (uncharacterized protein): null, systematic mutation set PMID:11816028
- YOL036W (uncharacterized protein): null, systematic mutation set PMID:11816028
- YPC1 (phytoceramidase): null, systematic mutation set PMID:11816028
- ZAP1 (Zap1p): null, systematic mutation set PMID:11816028
